Gene list: XPO1
Organism: Homo sapiens
Source: Harmonizome dataset Hub Proteins Protein-Protein Interactions
Set type: hub protein
Association: protein-hub protein associations from aggregated protein-protein interaction data
Measurement: association by data aggregation
exportin 1. This cell-cycle-regulated gene encodes a protein that mediates leucine-rich nuclear export signal (NES)-dependent protein transport. The protein specifically inhibits the nuclear export of Rev and U snRNAs. It is involved in the control of several cellular processes by controlling the localization of cyclin B, MPAK, and MAPKAP kinase 2. This protein also regulates NFAT and AP-1. [provided by RefSeq, Jan 2015] (NCBI Entrez Gene Database, 7514)
Link: http://www.ncbi.nlm.nih.gov/gene/7514

Genes (121):
- ADAR (adenosine deaminase RNA specific)
- AGFG1 (ArfGAP with FG repeats 1)
- AHR (aryl hydrocarbon receptor)
- AIRE (autoimmune regulator)
- ANP32A (acidic nuclear phosphoprotein 32 family member A)
- ANP32B (acidic nuclear phosphoprotein 32 family member B)
- APC (APC regulator of Wnt signaling pathway)
- API5 (apoptosis inhibitor 5)
- ARHGEF2 (Rho/Rac guanine nucleotide exchange factor 2)
- ARNT (aryl hydrocarbon receptor nuclear translocator)
- ATF2 (activating transcription factor 2)
- BACH1 (BTB domain and CNC homolog 1)
- BECN1 (beclin 1)
- BIRC5 (baculoviral IAP repeat containing 5)
- CAND1 (cullin associated and neddylation dissociated 1)
- CCND1 (cyclin D1)
- CDCA4 (cell division cycle associated 4)
- CDKN1B (cyclin dependent kinase inhibitor 1B)
- CEBPD (CCAAT enhancer binding protein delta)
- CHEK1 (checkpoint kinase 1)
- CIITA (class II major histocompatibility complex transactivator)
- CLASP1 (cytoplasmic linker associated protein 1)
- CLASP2 (cytoplasmic linker associated protein 2)
- CLN3 (CLN3 lysosomal/endosomal transmembrane protein, battenin)
- CNOT1 (CCR4-NOT transcription complex subunit 1)
- CRK (CRK proto-oncogene, adaptor protein)
- CSE1L (chromosome segregation 1 like)
- CTNND1 (catenin delta 1)
- DDX19A (DEAD-box helicase 19A)
- DDX39A (DExD-box helicase 39A)
- DDX3X (DEAD-box helicase 3 X-linked)
- DDX3Y (DEAD-box helicase 3 Y-linked)
- DDX46 (DEAD-box helicase 46)
- DDX52 (DExD-box helicase 52)
- E2F5 (E2F transcription factor 5)
- EIF4A1 (eukaryotic translation initiation factor 4A1)
- EIF4A2 (eukaryotic translation initiation factor 4A2)
- EIF4A3 (eukaryotic translation initiation factor 4A3)
- EIF4G1 (eukaryotic translation initiation factor 4 gamma 1)
- EIF5A (eukaryotic translation initiation factor 5A)
- ELAVL1 (ELAV like RNA binding protein 1)
- ERF (ETS2 repressor factor)
- FABP3 (fatty acid binding protein 3)
- FADD (Fas associated via death domain)
- FOXO4 (forkhead box O4)
- GAPDH (glyceraldehyde-3-phosphate dehydrogenase)
- GCN1 (GCN1 activator of EIF2AK4)
- HDAC3 (histone deacetylase 3)
- HELLS (helicase, lymphoid specific)
- HLTF (helicase like transcription factor)
- HNF4A (hepatocyte nuclear factor 4 alpha)
- HNRNPK (heterogeneous nuclear ribonucleoprotein K)
- HSP90AB1 (heat shock protein 90 alpha family class B member 1)
- IKBKG (inhibitor of nuclear factor kappa B kinase regulatory subunit gamma)
- IQGAP1 (IQ motif containing GTPase activating protein 1)
- IRF3 (interferon regulatory factor 3)
- IRF5 (interferon regulatory factor 5)
- KIF17 (kinesin family member 17)
- KLHL41 (kelch like family member 41)
- MAGED2 (MAGE family member D2)
- MAPK6 (mitogen-activated protein kinase 6)
- MEPCE (methylphosphate capping enzyme)
- MYC (MYC proto-oncogene, bHLH transcription factor)
- NDRG1 (N-myc downstream regulated 1)
- NF2 (NF2, moesin-ezrin-radixin like (MERLIN) tumor suppressor)
- NFKBIE (NFKB inhibitor epsilon)
- NIBAN2 (niban apoptosis regulator 2)
- NMD3 (NMD3 ribosome export adaptor)
- NPM1 (nucleophosmin 1)
- NRIP1 (nuclear receptor interacting protein 1)
- NUDC (nuclear distribution C, dynein complex regulator)
- NUP153 (nucleoporin 153)
- NUP188 (nucleoporin 188)
- NUP214 (nucleoporin 214)
- NUP50 (nucleoporin 50)
- NUP62 (nucleoporin 62)
- NUP88 (nucleoporin 88)
- NXF3 (nuclear RNA export factor 3)
- NXT1 (nuclear transport factor 2 like export factor 1)
- ORC1 (origin recognition complex subunit 1)
- PDCD6IP (programmed cell death 6 interacting protein)
- PHAX (phosphorylated adaptor for RNA export)
- PHB1 (prohibitin 1)
- PHGDH (phosphoglycerate dehydrogenase)
- PLIN3 (perilipin 3)
- PMS2 (PMS1 homolog 2, mismatch repair system component)
- PRKD2 (protein kinase D2)
- PTBP1 (polypyrimidine tract binding protein 1)
- PUF60 (poly(U) binding splicing factor 60)
- PUM1 (pumilio RNA binding family member 1)
- RACGAP1 (Rac GTPase activating protein 1)
- RAN (RAN, member RAS oncogene family)
- RANBP1 (RAN binding protein 1)
- RANBP2 (RAN binding protein 2)
- RANBP3 (RAN binding protein 3)
- RBM25 (RNA binding motif protein 25)
- RCC1 (regulator of chromosome condensation 1)
- RPRD2 (regulation of nuclear pre-mRNA domain containing 2)
- RPS6KA3 (ribosomal protein S6 kinase A3)
- RPS6KB1 (ribosomal protein S6 kinase B1)
- RXRB (retinoid X receptor beta)
- SAP25 (Sin3A associated protein 25)
- SERTAD2 (SERTA domain containing 2)
- SET (SET nuclear proto-oncogene)
- SMAD1 (SMAD family member 1)
- SMARCB1 (SWI/SNF related BAF chromatin remodeling complex subunit B1)
- SMURF1 (SMAD specific E3 ubiquitin protein ligase 1)
- SNUPN (snurportin 1)
- STAT1 (signal transducer and activator of transcription 1)
- TERT (telomerase reverse transcriptase)
- TLN1 (talin 1)
- TNFRSF1B (TNF receptor superfamily member 1B)
- TNFSF13 (TNF superfamily member 13)
- TOP2A (DNA topoisomerase II alpha)
- TOP2B (DNA topoisomerase II beta)
- TP53 (tumor protein p53)
- TRIP13 (thyroid hormone receptor interactor 13)
- UBC (ubiquitin C)
- XDH (xanthine dehydrogenase)
- XPO1 (exportin 1)
- YWHAZ (tyrosine 3-monooxygenase/tryptophan 5-monooxygenase activation protein zeta)
